# mmu-miR-295-3p

Organism: Mus musculus
Source: DIANA-TarBase v9

Targets supported by HITS-CLIP (1):
- Ssb (small RNA binding exonuclease protection factor La)
